microRNA set: Pigr
Species: Mus musculus
Database: miEAA, miRTarBase mature

microRNAs (8):
mmu-miR-1903 mmu-miR-1953 mmu-miR-1958 mmu-miR-207 mmu-miR-3102-3p mmu-miR-471-3p mmu-miR-542-3p mmu-miR-712-5p
